Gene set: positive regulation of apoptotic process
Species: Danio rerio
Database: FishEnrichr library Phenotype GeneRIF Predicted zscore
Set type: genes predicted for the term from their co-expression with genes already linked to it

Genes (96):
- abcc6a (ATP binding cassette subfamily C member 6a)
- apela (apelin receptor early endogenous ligand)
- arf5 (ADP-ribosylation factor 5)
- asb11 (ankyrin repeat and SOCS box containing 11)
- atp2b1a (ATPase plasma membrane Ca2+ transporting 1a)
- aurka (aurora kinase A)
- bmp2b (bone morphogenetic protein 2b)
- bms1 (BMS1 ribosome biogenesis factor)
- ccn2a (cellular communication network factor 2a)
- ccnd1 (cyclin D1)
- cdc25b (cell division cycle 25B)
- cdc6 (cell division cycle 6 homolog (S. cerevisiae))
- cdk2 (cyclin dependent kinase 2)
- cdkn1bb (cyclin dependent kinase inhibitor 1Bb)
- cdt1 (chromatin licensing and DNA replication factor 1)
- cfdp1 (chromatin remodeling protein CFDP1)
- chd7 (chromodomain helicase DNA binding protein 7)
- cnot8 (CCR4-NOT transcription complex, subunit 8)
- col9a1b (collagen, type IX, alpha 1b)
- ctcf (CCCTC-binding factor (zinc finger protein))
- cxcr4a (C-X-C motif chemokine receptor 4a)
- ddx27 (DEAD-box helicase 27)
- ddx39ab (DExD-box helicase 39Ab)
- desi2 (desumoylating isopeptidase 2)
- dhx16 (DEAH-box helicase 16)
- dkc1 (dyskerin pseudouridine synthase 1)
- dtl (denticleless E3 ubiquitin protein ligase adapter)
- dvl2 (dishevelled segment polarity protein 2)
- egf (epidermal growth factor)
- elavl1a (ELAV like RNA binding protein 1a)
- entpd5a (ectonucleoside triphosphate diphosphohydrolase 5a)
- esco2 (establishment of sister chromatid cohesion N-acetyltransferase 2)
- etv4 (ETS variant transcription factor 4)
- ezh2 (enhancer of zeste 2 polycomb repressive complex 2 subunit)
- fbl (fibrillarin rRNA 2'-O-methyltransferase)
- fzd7b (frizzled class receptor 7b)
- gdf3 (growth differentiation factor 3)
- gja9b (gap junction protein alpha 9b)
- gna13b (G protein subunit alpha 13b)
- gspt1l (G1 to S phase transition 1, like)
- hcfc1a (host cell factor C1a)
- hdac1 (histone deacetylase 1)
- her5 (hairy-related 5)
- her7 (hairy and enhancer of split related-7)
- id1 (inhibitor of DNA binding 1, HLH protein)
- ihhb (Indian hedgehog signaling molecule b)
- kri1 (KRI1 homolog)
- leo1 (LEO1 component of Paf1/RNA polymerase II complex)
- mapk14a (mitogen-activated protein kinase 14a)
- med27 (mediator complex subunit 27)
- mespbb (mesoderm posterior bb)
- mgp (matrix Gla protein)
- mych (myelocytomatosis oncogene homolog)
- nanog (nanog homeobox)
- ncaph (non-SMC condensin I complex, subunit H)
- nipblb (NIPBL cohesin loading factor b)
- pnn (pinin, desmosome associated protein)
- pnrc2 (proline-rich nuclear receptor coactivator 2)
- pou5f3 (POU domain, class 5, transcription factor 3)
- prim1 (DNA primase subunit 1)
- prmt6 (protein arginine methyltransferase 6)
- prps1a (phosphoribosyl pyrophosphate synthetase 1A)
- rac1a (Rac family small GTPase 1a)
- rasl11b (RAS-like, family 11, member B)
- rest (RE1-silencing transcription factor)
- ror2 (receptor tyrosine kinase-like orphan receptor 2)
- ruvbl1 (RuvB-like AAA ATPase 1)
- ryk (receptor like tyrosine kinase)
- sae1 (SUMO1 activating enzyme subunit 1)
- sall4 (spalt-like transcription factor 4)
- sema3d (sema domain, immunoglobulin domain (Ig), short basic domain, secreted, (semaphorin) 3D)
- shhb (sonic hedgehog signaling molecule b)
- slc43a1a (solute carrier family 43 member 1a)
- smad5 (SMAD family member 5)
- smarca4a (SWI/SNF related BAF chromatin remodeling complex subunit ATPase 4a)
- smyd5 (SMYD family member 5)
- snai1a (snail family zinc finger 1a)
- snu13b (SNU13 homolog, small nuclear ribonucleoprotein b (U4/U6.U5))
- snw1 (SNW domain containing 1)
- sox11b (SRY-box transcription factor 11b)
- sox3 (SRY-box transcription factor 3)
- sp1 (sp1 transcription factor)
- sparc (secreted protein, acidic, cysteine-rich (osteonectin))
- ssrp1a (structure specific recognition protein 1a)
- stm (starmaker)
- tbx16 (T-box transcription factor 16)
- tbxta (T-box transcription factor Ta)
- tdgf1 (teratocarcinoma-derived growth factor 1)
- tp53 (tumor protein p53)
- ttk (ttk protein kinase)
- uhrf1 (ubiquitin-like with PHD and ring finger domains 1)
- unga (uracil DNA glycosylase a)
- vgll4l (vestigial like 4 like)
- vox (ventral homeobox)
- vrtn (vertebrae development associated)
- wdr43 (WD repeat domain 43)
